Structure: dermis reticular layer
Species: Mus musculus
Database: Alliance of Genome Resources curated wild-type expression
Identifier: EMAPA:35283
Parent terms: part of dermis
Aspect: anatomical structure

Genes expressed here (3):
- Eln (elastin): (TS27, RNA in situ) PMID:15900406
- Thbs2 (thrombospondin 2): (TS24, RNA in situ) PMID:8400410
- Prrx1 (paired related homeobox 1): (TS27, immunohistochemistry) PMID:31278164
